Disease: Andersen-Tawil syndrome
Species: Homo sapiens
Database: GenCC gene-disease validity submissions
Identifier: MONDO:0008222

Genes (2):
- KCNJ2 (potassium inwardly rectifying channel subfamily J member 2): strong (autosomal dominant, Genomics England PanelApp); strong (autosomal dominant, Labcorp Genetics (formerly Invitae)) PMID:12163457 PMID:15276028; supportive (autosomal dominant, Orphanet) PMID:16571646 PMID:20301441; definitive (autosomal dominant, G2P) PMID:11371347 PMID:12163457; 1 more
- KCNJ5 (potassium inwardly rectifying channel subfamily J member 5): supportive (autosomal dominant, Orphanet) PMID:24574546
